Transcription factor: TEAD1 (TEA domain transcription factor 1)
Species: Homo sapiens
Database: ChEA3 tissue library, urinary
Content: genes co-expressed with the factor in samples of this tissue

Co-expressed genes (300):
TJP1, MAML2, PAK2, FNDC3B, AFF4, PARVA, RNF38, PIK3C2A, MYO1E, IQGAP1, ANKIB1, PTBP3, SETX, FLNB, ARFGEF2, RABGAP1, PTPRK, VEZF1, ARHGAP21, ANO6, ATP11A, RALGAPB, ITCH, ANTXR1, FNDC3A,
B4GALT5, MAP4, REEP3, PRKCI, JMJD1C, THSD4, FEM1C, GNAQ, TBC1D5, CPED1, CLMP, PHLDB2, DOCK5, MRTFB, ARHGAP26, TRIP11, MTCL2, EPG5, AKAP11, ASAP1, TCP11L1, SOS2, BICRAL, MBNL2, RNF111,
TMOD3, PALM2AKAP2, F3, RB1, LASP1, SEC24A, TCF12, ZNFX1, SIPA1L1, RIGI, B4GALT1, CDC42BPB, PDS5B, FMNL2, RPL36AP33, KIF13A, TMEM131, FAM111A, LPP, HIVEP1, SPRED1, AFAP1, SLC71A2, PJA2, CDK19,
FOXJ2, MAN2A1, PTPN21, NIBAN1, ZBTB38, LRCH1, PMEPA1, MICAL2, NCOA2, NOTCH2, SOCS6, PALLD, CTNNA1, MYO1B, SVIL, GLIS3, KIAA1217, RC3H2, EFR3A, PANX1, PIAS1, SLC44A1, PLEC, PIK3CA, FGD6,
ATXN1, FHIP2A, ATP13A3, FRYL, ACTN1, SPTLC2, ATRN, PARP4, SPTAN1, EIF4G2, AHNAK, GOLGA1, ZNF106, ZNF407, ITPR3, EP300, FCHSD2, UTRN, ZNF132, MAP4K5, LIMA1, ZMYND11, CCSER2, ZNF41, SH3RF1,
FAM120A, CYBRD1, SEL1L, PRKCA, PTPN12, BRD10, CARMIL1, CAPRIN1, RIC1, SPIN1, QSER1, CCDC186, RFX7, SECISBP2L, RAB22A, QKI, ERBIN, BMPR2, SH3RF2, YES1, BIRC2, CEMIP2, CREB3L2, PCM1, ASAP2,
TNKS2, CALD1, MKLN1, PIGCP1, CSGALNACT2, TRIM32, RASA1, PICALM, ITGB1, NCOA3, CUL4A, MYOF, TRIO, KDM4C, ZBTB1, SORBS1, KMT2A, ELF1, FBXO32, RYK, GPRC5A, PPFIBP1, RP11-274B21.1, GAB1, SEC24B,
TAB2, ERAP1, UBR4, PPP1R12B, ZEB2, BTBD7, CCDC6, KMT2C, ETV6, ARHGAP29, STK38, PATL1, LPAR1, ELK3, RP11-274J7.3, RP11-589M4.4, MYH9, ZNF12, TPM4, SLAIN2, EGFR, ARHGAP35, NCOA6, COG3, VCL,
MYLK, RP11-835E18.4, VMP1, SEC31A, ERCC6L2, SGCD, MARF1, NIN, MPRIP, SLC35E1P1, DTX3L, RAPH1, TMED7, UBASH3B, TMEM87B, MLLT10, CNST, COG5, ZNF217, VCAN, USP47, RASA2, PDE8A, SPATS2L, BPNT2,
FSTL1, CHD9, SYNPO2, SEMA3C, CRISPLD2, LIF, RUNX1, NHS, CBL, SUPT20H, SLF2, NF1, RASSF8, ATP9A, SEC24D, CEP120, PHLDA1, ZNF704, NFAT5, ERC1, RGS17P1, RIPK1, TLN1, MYO9B, GPR107,
PRRC1, EIF2AK2, NCKAP1, TP53BP1, SPON1, SP3, SERINC3, DIAPH1, ADAR, ARHGAP5, COPB1, RHOBTB3, GNA13, RANBP9, MED13L, BCL9L, GIT2, PDS5A, PDGFRA, CLOCK, UBE2H, FKBP15, TNKS, TET2, SPAG1,
RFX3, SOS1, TRIP12, WASL, RP13-93L13.1, AMOTL2, PCNX1, ANKRD28, RBMS1, DNAJC3, PTAR1, CDK6, TWSG1, ATP2C1, ZBTB34, SLC25A24, KIRREL1, UHRF2, MLH3, DNAJC13, RBFOX2, CD274, PDLIM5, RP11-277I20.3, MBOAT1
